Organism: Homo sapiens
Source: Harmonizome dataset DisGeNET Gene-Disease Associations
Set type: disease
Association: gene-disease associations curated from genetic association studies
Measurement: genetic association by data aggregation from genome-wide association and other genetic association studies

Genes (410):
MUC16, GPI, SERPINA1, IL16, PLG, MTHFR, CTSH, RNH1, ARTN, CD72, IL21, CXCL10, KLRC4-KLRK1, SLIT2, IL15, LMNA, F8, NME1, TTR, SERPINB4, ABCB1, IL3, TFAP2A, NR3C1, CD163,
PROC, TNMD, FBXO8, SPAG5, SPAST, GJB2, CCNA2, BMAL1, CTAG1B, IL22, SDF2L1, ESR1, MFAP1, FST, CGB3, APC, TCFL5, CCL2, CHIA, ITGB6, NCAM1, CD68, KIR2DL4, COL4A6, PON2,
SLCO6A1, TIMP3, CD86, SULT2A1, PROKR2, KLRK1, DKK1, MGAT2, FGFR2, C4BPA, DHFR, SLC25A21, SULF1, ADAM22, IL11, DMBT1, CCR5, CYP19A1, F5, CYP1B1, AHSP, CCL3, TNFSF13, ADAMTS13, TGFBR1,
LGALS1, TNFSF10, CAT, NANOG, PER2, VEGFA, GP1BA, PTHLH, HBA2, ACVR1, HNF1A, HPSE, PRM1, CXCL8, FOLH1, NSD2, HOXA10, IFI35, PAEP, HMOX1, CTAG1A, FCGR3A, ENAH, ACE2, COL6A1,
PGR, STMN1, COL5A2, NR4A1, NR3C2, IL1RN, MMP11, ALPG, PGF, AGTR1, INHA, RBM45, CFTR, HSPG2, COX8A, IL2RA, IGF2, ACKR4, SOD2, OLR1, LAMA4, IL4R, TNF, PTPRC, ZAP70,
CD44, SLC19A1, MMP19, POFUT1, NOP14, CTSE, HAVCR2, DRD2, TPO, F3, HSD17B1, CYP27B1, GLI2, KDR, TNFSF13B, PON3, IL33, MMP12, KCNQ1, ALPP, CYP17A1, CSF2, KLK10, FN1, ESR2,
SGK1, LILRB1, TP53, IL12B, IL1B, MMP26, IL18, CYLD, IGFBP3, PROCR, GH1, EMP1, HLA-E, COL1A2, CLOCK, TG, HLA-DRB1, TAAR1, GDF1, FTO, PIK3CG, ARNT, BRCA1, HLA-DRB3, TNFSF12-TNFSF13,
AMH, BAX, SLCO2A1, SOD1, CTLA4, HSPA14, AFP, RBP4, FGF7, ITGB4, TINCR, HABP2, IL9, KLRD1, ALOX15, LGALS13, CCR7, CD69, TLR4, THBD, AHR, PLK4, CYP24A1, RXRA, CYP1A1,
NFKB1, APRT, HLA-C, SST, HSPD1, NOS3, S100A10, SRD5A2, CRISP3, POMC, MUC1, PLAGL1, IL1A, PRLR, TNFRSF1A, FLT1, MXI1, PROK1, IL4, CD164, CHGB, PPP1R13L, USP25, CPB2, IGF1,
CD28, S100A1, IL6, ECM2, SH3BP5, NDRG1, FMR1, MEST, IL7R, F2, CD7, ACE, CCL20, BUB1, AP1S2, SLAMF1, FOXP3, CORIN, IFNG, APOH, PGM1, TOX3, APOA1, CD84, AP2A1,
MICA, EIF6, CSRNP3, TRIM21, ANXA5, THOP1, UCP2, PRM2, KHDC3L, AGRP, BMI1, ODC1, MUC4, PIK3CD, SEMA4D, LGALS3, KIR2DS1, SHC3, PIGF, SERPINB3, CGB8, PTEN, FCGR3B, HBA1, MMP7,
FXR1, CEACAM1, CD14, CGB5, TGFBI, UBE2Z, C4BPB, GATA1, PHOX2B, GP6, GSTM1, NPDC1, KIR3DL1, EGFR, CD82, GSTK1, STAT3, SNRPN, IGFBP1, IFI44, HUWE1, TRAF1, CDKN1C, HRG, BRCA2,
LGALS14, CA1, TNFRSF11A, HLA-G, IFI6, FGB, DST, FAAH, TNR, IL6R, TIMP2, WNT6, NDRG4, PIK3CA, LAIR1, IL20RA, IL31RA, TDO2, BCL6, ECM1, HLA-DQB1, KIR2DL1, SYCP3, CSF3, IL2,
IGFBP6, FETUB, APOE, PTGIS, MBL2, COL13A1, CEACAM6, HPGDS, KIR3DL2, PRL, GSTM2, ISG20, CD80, COL1A1, PDE8B, IL10, IFNA10, CD8A, LPA, PCDHA3, CXCL5, DLK1, MDC1, PON1, CEACAM5,
IL24, EZH2, TNFRSF10A, SERPINE1, TGFB1, MAPRE3, MFN2, NT5E, ZFP36, LIF, TFRC, COL6A3, S100B, MTHFD1, F12, CORO1A, GLS, LEP, PGD, PDCD1, CX3CR1, KISS1R, JAK2, HAS2, TNFSF12,
ENO1, IDO1, CD274, CD55, CD226, VCAM1, GSTO1, MAP2, MGP, VDR, ADIPOQ, COL9A2, CD46, PIK3CB, BRD2, ANGPT2, ELANE, CCR6, GEM, ALKBH5, FLRT3, PPARG, STATH, BMP4, ROBO1,
ACTB, DYNC2H1, MAD2L1, ENTPD1, IL5RA, COL5A1, NLRP7, USE1, POSTN, MMP15

Set: Miscarriage
Link: https://www.disgenet.org/browser/0/1/0/C4552766
